# p3 portion of parabrachial pigmented nucleus

Organism: Mus musculus
Source: Enrichr library Allen Brain Atlas
Set type: genes expressed above or below the brain average in a brain structure
Resource: http://www.brain-map.org/

Up-regulated or higher (301):
Chrna1, Gpr22, Dlgap5, Scg2, Mettl22, Zbtb5, Myoc, Klhl1, Clcc1, Hmgcs2, Tmem89, Cmbl, Mex3c, Cd19, Gch1, Nmrk1, Twist2, Pla2r1, Adam28, Ryr3, Bgn, Cdk18, Crybg2, Ywhaq, Fmnl3,
Bet1, Lrch1, Igsf10, Brd1, Lrrc3b, Ccdc138, Gdpd3, C1ORF146, Lpcat1, Qprt, Rimklb, Mboat1, Mapk1ip1l, Tdrd7, Tex11, Nupr1, Npbwr1, Scn7a, Pitx2, Smpd2, Pappa, Nr2e3, Vwa1, Chrm5, Cdc14a,
Vhl, Oasl2, Slc6a3, Oprk1, Nr4a2, Gabrp, Scamp4, Mrc1, Cd74, Cenpq, Erbb4, Nox4, Fgf21, Dnhd1, Rreb1, Cebpg, Kcnh8, Tmem184b, Lrrc55, Epcam, Trim7, Rbm11, C14ORF119, Ptger2, Serpine2,
Zfp622, Tbc1d4, Colec12, Pcdha2, Crebzf, Serpina11, Uap1l1, Ormdl3, Apba1, C11ORF70, Get1, Art4, En1, Tmprss11a, Cd163, Lix1, Cpxm1, Tmem209, Carf, Tbc1d10c, Mbd6, Chrdl1, Ntn1, Tm9sf4, Col19a1,
Spaca7, Cth, Nedd9, Ntsr1, Ifit1, Grp, Chrnb3, Magohb, Birc3, Batf3, C4ORF33, Samhd1, Med11, Bmp10, A1bg, Adamts2, Hmx3, Slc7a5, KIAA0391, Ankrd34a, Fabp5, Sat2, Hgd, Tmprss11d, Pyy,
Lin28b, Rhoc, Pnpla2, Ebf3, Aida, TNFRSF10A, Dennd2b, Ret, Col11a1, Rnase4, Isl2, Odf4, Tacr3, Actl7b, Gtf3c6, ZNF454, Prom2, Capza1, Sufu, Gtf2a1l, Pla2g10, Col1a2, Wee2, Ntf3, Zfp618,
Fam184a, Slc18a2, Rsad2, Or51b6, Nhlh1, Slc23a2, Ydjc, Arhgap6, Anxa1, Vit, Ptgds, Adgrv1, Prss50, ZNF395, Igfbp2, Lyzl4, Tubgcp3, Brca2, C9ORF171, Haus6, Cldn7, Dppa4, Cntnap4, Fabp4, Mylk,
Chchd1, Gask1a, Usp37, Stx17, Top3a, Irf6, P2rx3, Pigl, Il6ra, Ccdc158, Tmtc4, Lin9, Nags, Cd180, Col4a2, Fah, Cish, Galnt1, Clec4d, C2ORF47, Lair1, Grip2, Abra, Rrh, Fgf3,
Fam181b, Btf3l4, Ncapg2, Clrn3, Tcta, Drd2, Dnaaf19, Foxa1, Aldh18a1, C2ORF49, Cst5, Plekhf2, Rps27l, Carmil3, Cdhr2, SLCO1B3, Slc5a11, Ldoc1, Fam3c, Slc10a4, Hacd1, Hjv, Ctxn2, Cfap251, Ddc,
Phospho2, Xrcc3, Ebpl, Col9a2, F2r, OR7A17, Dntt, Cdc42ep5, Chrnb1, Rnf135, Sdc2, Hspa13, Ppm1n, Asb15, Timcc, Shcbp1, Sypl2, Asnsd1, Bnc2, Efcab5, Ms4a8a, Chrna5, Xpc, Acrv1, Asb9,
Gsta3, Chaf1a, Dnajb8, Noxo1, Kansl1l, Lgals3, Dusp2, Sack1d, Kcnd3, Plb1, Iqcj, G6pc1, Hoxa10, Capn13, Nrip2, Pth1r, Ptger1, Arpc1b, Sncg, Tmprss3, Ap2m1, C2ORF80, Spmap2l, Ctnna1, SLCO1A2,
Nup155, Ces4a, Ppp3r2, Decr1, Ctns, Des, CSHL1, Mospd3, Abhd4, Mcm3, Armcx3, C1ORF158, Qrich2, Glce, Enpp1, B4galt4, Ptcra, Selp, Hpx, Cys1, Rab44, Tapbpl, Aldh1a1, Cabp4, Or52h1,
Chaf1b

Down-regulated or lower (300):
Cic, Gimap1-gimap5, Unc45a, Pcdhb6, Slc38a9, Crtam, Twist1, Tecrl, Snip1, Gdf3, Kif2b, Trim38, Mllt10, Plekha4, Abhd6, Svopl, Pigm, Gpr63, Scrt2, Lcn6, Gpr135, C16ORF46, Qrich1, Sycp3, Adamts13,
Hp, Peds1, Zdhhc18, Slc30a3, Oas3, Klf12, Fam149b, Npr1, Tnnt2, Zfp474, Krt79, Naaladl1, Fndc3b, Nppc, Rrp9, Sumo3, Slc11a1, Ccdc137, Vamp8, Lrrn4, Foxk1, Edn2, Dpf3, Mapk14, Gtsf1l,
Atp8b3, Zmym1, Dusp18, Gen1, C8g, Rnf5, Gimap6, Hes2, Lrriq3, C4ORF22, Il17re, Kdm5c, Ccdc121, Psmd12, Med9, Ccdc126, Hsf1, Tpcn1, Fam180a, Tmem60, Hrh4, C3ORF20, Eya2, Cd40lg, Vegfc,
Strc, Btbd2, Efhc1, Hyal2, Hif1an, Tmem174, Dgki, C6ORF201, Rbmx, Paqr9, Mtdh, Rtn4r, Dtl, C10ORF107, Rexo1, Glb1l2, Cdc40, Atl2, Oaz3, Rangrf, Rft1, Gdnf, Il22ra1, Mphosph10, Jmjd6,
Angel1, Nlrp4e, Slc17a7, Rab3d, Dedd2, KIAA1522, Fstl4, Lmnb1, Ccdc110, Pigw, Rpia, Slf1, Mrps2, Ska1, Clcnka, Parp16, Nek11, Sctr, C2ORF54, Stc1, Sack1a, Dbf4, Mro, Laptm4b, Nasp,
Ybx2, Npb, Zfp62, Ackr5, Slc39a2, Slc4a1ap, Rnf20, Hivep3, Mafb, Mstn, Dixdc1, Cfi, Trim11, Lbr, Myo1f, Tns4, Ly96, PTPN20B, Myorg, Adgrg7, Tbp, Kcnmb1, Armc3, Il18rap, Adgrd1,
Tmem215, Dnaaf5, Csad, Xkr8, Knl1, Dek, Hfm1, Gal3st3, Nudt13, Ppil4, Scyl3, Mlx, Laptm5, Ufd1, Ift20, Vps45, Ulk1, Dnai1, Irs2, Klk8, Tcp11l2, Zfp800, Tmem167b, Pon2, ZNF7,
Scnn1a, Fbxo16, Wbp11, Mettl4, Itprip, Eif2a, Dsc1, Dcbld2, Sqor, Ubxn4, Wnk4, Med25, Apcs, Nek7, Asb11, Tyw1, Gml, Mbip, Ttc13, Slamf6, Ggps1, Slurp1, Map3k14, Trim29, Slc12a9,
Lactb, Tcap, Hus1b, Grap, TMEM110-MUSTN1, Mageb5, Phip, CYP4A22, SERHL2, Amigo3, Gk, Mreg, Sox30, Ncaph, Gtf2a1, Vnn1, Dact1, Lrrc4, Stac, Gpr141, Atg14, Stk10, Jazf1, Supt7l, Zan,
KIAA1324L, Dpp3, Pin4, Nfam1, Sntn, Wdr82, Ormdl2, Adcy1, Tmc7, Sntg2, ZNF408, Hebp2, Tmem129, Katnip, Mrpl41, Rab4b, Smarca4, Pold3, Tesc, Ndufb11, Zbtb8a, Hira, Cyth2, Cep76, Nmnat1,
Kcns2, Il12rb2, Mepe, Wfdc2, Jund, Zkscan3, Thsd7a, Dtna, Pik3r6, Cyb5r2, Rpgrip1l, Ocm, Hkdc1, Iho1, Tmbim4, Ttc9b, Pnpla5, Rc3h1, Eef1akmt2, Edem2, Zwilch, Psmd8, Zfp608, KIAA0586, Zbtb35,
Acadm, LOC100652824, Ankrd35, Cables1, Mdfic, Capg, Kcnk6, Angptl4, Cfap184, Osbpl6, Spata22, Gpkow, Sorbs1, C17ORF50, Stard3, Ccdc91, Piwil2, Slco2b1, Spin4, Krt34, Slc26a9, Pgm5, Skp2, Prr3, Fbrsl1
